Organism: Sus scrofa
Source: Gene Ontology annotations
Aspect: biological process
Evidence codes: IEA electronic annotation

Genes annotated directly (1):
- TNF (tumor necrosis factor): involved in, IEA

GO term: chronic inflammatory response to antigenic stimulus
A chronic inflammatory response to an antigenic stimulus. A chronic inflammatory response persists indefinitely during days, weeks, or months in the life of an individual.
Identifier: GO:0002439
Parent terms: is a inflammatory response to antigenic stimulus; is a chronic inflammatory response
